# secretion by cell

Organism: Aspergillus nidulans FGSC A4
Source: Gene Ontology annotations
Aspect: biological process
Evidence codes: IEA electronic annotation

The controlled release of a substance by a cell.

Genes annotated directly (1):
- ANIA_02419 (putative plasma membrane SNARE protein (Sec9)): involved in, IEA

Further genes annotated to more specific terms (22):
- acnA
- ANIA_00347 (Rab family GTPase rabE)
- ANIA_00462 (GTP-Rho binding exocyst subunit SEC3)
- ANIA_01002 (exocyst subunit SEC5)
- ANIA_01352 (protein kish)
- ANIA_01988 (SNARE-binding exocyst subunit SEC6)
- ANIA_02456 (RTP1/Tango6 family protein)
- ANIA_03424 (oxysterol-binding protein related protein OSH3)
- ANIA_03576 (DUF846 domain-containing protein)
- ANIA_03807 (OSBP family protein)
- ANIA_04890 (putative SNARE-dependent exocytosis protein (Sro7))
- ANIA_05169 (uncharacterized protein)
- ANIA_06058 (NRDE family protein)
- ANIA_06120 (Arf family guanine nucleotide exchange factor SYT1)
- ANIA_06493 (Rab GTPase-binding exocyst subunit SEC15)
- ANIA_08879 (exocyst subunit SEC10)
- ANIA_09063 (uncharacterized protein)
- ANIA_10061 (exocyst complex component Sec10 family protein)
- ANIA_11007 (exocyst subunit SEC8)
- exo70
- exo84
- srgA (Rab family GTPase SEC4)

Identifier: GO:0032940
Synonyms: cellular secretion
Parent terms: is a secretion; is a export from cell
Child terms with annotated genes: exocytosis (18); protein secretion (5)
